Bardet-Biedl syndrome 6
Mus musculus, Alliance of Genome Resources disease annotations

A Bardet-Biedl syndrome that has material basis in homozygous or compound heterozygous mutation in the MKKS gene on chromosome 20p12.

Identifier: DOID:0110128
Synonyms: BBS6
Parent terms: is a Bardet-Biedl syndrome
Evidence codes: IEA electronic annotation; TAS traceable author statement

Associated genes (1):
- Mkks (McKusick-Kaufman syndrome): implicated, TAS (Mkks<tm1Vcs>) PMID:15772095 | implicated via orthology, IEA based on MKKS (Hsa)
